# fatty acid biosynthetic process

Organism: Homo sapiens
Source: Harmonizome dataset GO Biological Process Annotations 2015
Set type: biological process

The chemical reactions and pathways resulting in the formation of a fatty acid, any of the aliphatic monocarboxylic acids that can be liberated by hydrolysis from naturally occurring fats and oils. Fatty acids are predominantly straight-chain acids of 4 to 24 carbon atoms, which may be saturated or unsaturated; branched fatty acids and hydroxy fatty acids also occur, and very long chain acids of over 30 carbons are found in waxes. (Gene Ontology, GO_0006633)

Genes (102):
ACACA ACACB ACOT7 ACSF3 ACSL3 ACSM1 ACSM3 ACSS1 ACSS2 AGMO ALOX12 ALOX12B ALOX15 ALOX15B ALOX5 ALOX5AP ALOXE3 AOPEP BRCA1 CBR4 CD74 CH25H DECR2 DEGS1 EDN1
EDN2 ELOVL1 ELOVL2 ELOVL3 ELOVL4 ELOVL5 ELOVL6 ELOVL7 FA2H FADS1 FADS2 FADS3 FADS6 FASN FAXDC2 FCER1A GGT1 GGT5 GGT6 GGT7 GGTLC1 GGTLC2 HACD1 HACD2 HACD3
HACD4 HSD17B12 HSD17B8 LIAS LIPC LIPT2 LPL LTA4H LTC4S MCAT MECR MGLL MGST2 MIF MLYCD MSMO1 MYO5A NDUFAB1 OLAH OXSM PECR PLA2G1B PLA2G4F PLA2G5 PLP1
PNPLA8 PRG3 PRKAA1 PRKAA2 PRKAB1 PRKAB2 PRKAG1 PRKAG2 PRKAG3 PRXL2B PTGDS PTGES PTGES2 PTGES3 PTGIS PTGS1 PTGS2 QKI RNPEP RNPEPL1 SC5D SCD SCD5 SYK TECR
THNSL2 XBP1

Link: http://amigo.geneontology.org/amigo/term/GO:0006633
